ZNF20 (zinc finger protein 20)
Homo sapiens, ChEA3 tissue library, pancreas

Content: genes co-expressed with the factor in samples of this tissue

Co-expressed genes (300):
PIGB, ZNF599, AC129778.2, MTFMT, CTB-167G5.6, RP11-365F18.3, FSD2, SLIRP-OT1, PSTK, LRRD1, ELOCP33, NDUFAF5, STKLD1, RP11-80H18.3, RP11-762H8.2, MBIP, CENPS, HMGB1P39, RP11-99A14.1, PIGBOS1, RP11-1016B18.1, MTCO3P21, CERS5, RPL7P41, RP11-266I3.1,
RP11-266L9.1, CYP3A43, PIGH, ZNF584, CFL1P1, CNBD2, SLC25A33, MYL10, PKD2L2, RP11-730A19.5, ANGPT4, ZNF684, ARIH2OS, SUGT1P3, RP1-217P22.2, MTND2P12, AC110926.4, SLC25A21, TMEM210, NDE1P2, BNIP3P28, SLC19A4P, LRRN4CL, RP11-507M3.1, OLA1P2,
AC005176.2, C1orf146, MPC2, RP11-466F5.6, ZNF859P, KCTD6, VENTXP4, FAM151B, HDIP1, RP11-294O2.1, OR13I1P, RP11-77H9.1, GTPBP8, GJD4, NUP42, RP11-2I17.1, SENP8, CIBAR1, LRRC23, TMPRSS12, PMCHL1, LUZP2, NDUFA9, FTLP6, RPAIN,
OTUD6A, KIF9, CCDC38, TEFM, LLPH, KATNBL1, RP11-244E17.1, ARL3, SPRYD7, RP11-209M4.1, C1orf52, AC025335.1, AC010287.1, NGDN, CCDC62, BBIP1, RPS20P22, CTD-2006C1.13, CFAP68, LRRC49, RPS11P6, RP11-624J6.2, NAALADL1, ZNF669, RMND1,
ASB18, RP11-597G23.1, CFAP300, WBP4, MRPS14, LRRC34, RP11-264F23.1, IGHVII-23-1, ZNF487, PIGC, RP11-368M16.3, EXD1, RP5-859M6.1, MAP1LC3C, SLC36A3, ETFRF1, RP11-176H8.1, RXYLT1, FBXO36, SAXO2, GNG10, RPL5P32, HYPK, TMEM216, AGXT,
ITGAE, IZUMO2, GGPS1, RP11-74C1.2, FAM24B, AC006335.11, AC009967.3, MRPL48, TP53AIP1, SDHAF2, AC019109.1, CINP, LIPT1, DERL2, RP11-490K7.4, COQ7, NOTO, LDLRAD1, C11orf71, ZNF16, RPL5P8, RP11-23E10.4, CFHR1, CCDC28B, SNAPC5,
SETD6, CCDC181, SPATA7, DOCK8-AS1, TIPIN, TIMM22, NSG1, AC012454.4, RP11-29H23.5, DCAF4L1, TRAPPC3, CTD-3105H18.14, DUSP12, HACD1, AL354828.1, AP006285.1, AP006285.2, FAXC, EIF3EP2, RP5-961K14.2, B3GNT4, AAMDC, WASHC2FP, RPL21P39, RP11-310N16.1,
LRTOMT, RP11-339B9.1, GTF2IP11, RPL23AP17, COQ6, RP11-435I10.4, NUDT7, EFHB, BNIP3P37, RP11-6B6.3, AMD1P4, SKIC8, ETFBKMT, FAM204A, NAP1L6P, ASB11, LDHAL6A, IDO2, POLR3K, LYRM1, TRNAU1AP, NIT2, CORT, AC074019.2, DTWD1,
EXOSC8, RP11-804M7.1, NLRP8, RP13-198D9.4, RPP38, RP11-364B6.2, FSAF1, STAG3L4, CIBAR1P2, VPS29, GAPDHP72, ABHD1, PIERCE2, BORCS5, RP5-1198O20.5, RPP30, ODAPH, CABCOCO1, GEMIN2, IDNK, TMEM126B, RP11-382D8.5, FMO9P, SPA17, TMEM69,
TMEM126A, CFAP206, AARSD1, PUS3, NSL1, UROS, RPSAP18, TAS2R4, RPL10P5, NACA4P, LINC03042, OLAH, CDADC1, FAM184B, CTC-539A10.7, CLLU1, KTI12, BTF3L4, EEF1AKMT2, CFAP210, EXOSC1, LYRM4, MRPS31, C1orf53, RSPH9,
NME6, LSM10, FAM227B, CDNF, TMEM220, FBXO43, TIRAP, RIIAD1, LDHBP1, PRORSD1P, KBTBD3, GTF2A2, DDX55P1, RP11-390M11.1, TATDN3, RWDD2A, RP11-722G7.1, XAGE5, ZNF681, NUDCD2, NR1I3, AL645728.1, PCDH11Y, RP11-885B4.2, MLANA,
UQCC4, POP5, RBM34, P2RX5-TAX1BP3, CTC-308K20.4, MED8, UBE2V2, RNLS, UQCC6, SLC5A2, CTD-3035D6.1, EMG1, MAPDA, RIOK2, PRR4, LCMT1, BCAS2, BRDT, TYW5, MRPL46, TMSB15B, HSPE1P10, IFT38, SVBP, USP29
